# regulation of chemokine biosynthetic process

Organism: Homo sapiens
Source: Harmonizome dataset GO Biological Process Annotations 2015
Set type: biological process

Any process that modulates the frequency, rate or extent of the chemical reactions and pathways resulting in the formation of chemokines. (Gene Ontology, GO_0045073)

Genes (12):
- ELANE (elastase, neutrophil expressed)
- TICAM1 (TIR domain containing adaptor molecule 1)
- IFNG (interferon gamma)
- IL6 (interleukin 6)
- SIGIRR (single Ig and TIR domain containing)
- IL4 (interleukin 4)
- HMOX1 (heme oxygenase 1)
- WNT5A (Wnt family member 5A)
- TNF (tumor necrosis factor)
- IL1B (interleukin 1 beta)
- TLR3 (toll like receptor 3)
- AZU1 (azurocidin 1)

Link: http://amigo.geneontology.org/amigo/term/GO:0045073
